Organism: Rattus norvegicus
Source: Rat Genome Database Pathway Ontology annotations
Evidence codes: ISO sequence orthology

Genes annotated directly: ISO from SMPDB (8):
Abcb1a, Cyp3a2, P2ry12, Cyp2c6, Pon1, Cyp1a2, Cyp3a9, Cyp2b3

Pathway: clopidogrel pharmacokinetics pathway
The pathway of processing - absorption, distribution, metabolism or elimination - of clopidogrel. The drug is an inhibitor of ADP-dependent platelet activation and aggregation. Genetic variations can result in changes in the availability of the drug.
Identifier: PW:0001466
Parent terms: is a clopidogrel drug pathway
